# Seckel syndrome 8

Organism: Saccharomyces cerevisiae S288C
Source: Alliance of Genome Resources disease annotations
Evidence codes: IEA electronic annotation; IMP mutant phenotype; ISS sequence or structural similarity

A Seckel syndrome that has material basis in homozygous mutation in the DNA2 gene on chromosome 10q21.

Associated genes (1):
- DNA2 (bifunctional ATP-dependent DNA helicase/ssDNA endodeoxyribonuclease DNA2): implicated via orthology, IEA based on DNA2 (Hsa) | implicated, IMP PMID:32544229; ISS based on DNA2 (Hsa) PMID:32544229

Identifier: DOID:0070009
Synonyms: SCKL8; Seckel syndrome type 8
Parent terms: is a Seckel syndrome
